sigmar1
Homo sapiens, Harmonizome dataset GeneRIF Biological Term Annotations

sigma non-opioid intracellular receptor 1. This gene encodes a receptor protein that interacts with a variety of psychotomimetic drugs, including cocaine and amphetamines. The receptor is believed to play an important role in the cellular functions of various tissues associated with the endocrine, immune, and nervous systems. As indicated by its previous name, opioid receptor sigma 1 (OPRS1), the product of this gene was erroneously thought to function as an opioid receptor; it is now thought to be a non-opioid receptor. Mutations in this gene has been associated with juvenile amyotrophic lateral sclerosis 16. Alternative splicing of this gene results in transcript variants encoding distinct isoforms. [provided by RefSeq, Aug 2013] (NCBI Entrez Gene Database, 10280)

Set type: biological term
Association: gene-biological term associations from literature-supported statements describing functions of genes
Measurement: association by literature curation

Genes (5):
SIGMAR1, APOE, TRPM3, TRPC5, C9orf72
